Organism: Macaca mulatta
Source: Gene Ontology annotations
Aspect: biological process
Further genes annotated only to more specific terms: 801
Evidence codes: IBA biological aspect of ancestor; IEA electronic annotation

Genes annotated directly (1):
- LAMC1 (laminin subunit gamma 1): involved in, IEA; IBA

Genes annotated directly: involved in, IEA (32):
BMP7 BMPR2 CER1 COL12A1 COL6A1 DHCR24 DLG5 DLL4 GATA4 GATA5 GSC ITGA4 ITGA5 ITGA8 ITGAV KLHL12 LMO4 LOXL3 LRP5 LRP6 MYF5 MYF6 MYOD1 MYOG NOTCH4
PRICKLE1 PTF1A SHH SMO TIE1 WNT7A WNT7B

Genes annotated directly: involved in, IBA (18):
- HSPG2 (heparan sulfate proteoglycan 2)
- LAMA2 (laminin subunit alpha 2)
- LAMA3 (laminin subunit alpha 3)
- LAMB1 (laminin subunit beta 1)
- LAMB2 (laminin subunit beta 2)
- LAMB3 (laminin subunit beta 3)
- LAMB4 (laminin subunit beta 4)
- LAMC2 (laminin subunit gamma 2)
- LAMC3 (laminin subunit gamma 3)
- MEGF9 (multiple EGF like domains 9)
- NR5A1 (nuclear receptor subfamily 5 group A member 1)
- NR5A2 (nuclear receptor subfamily 5 group A member 2)
- NTN1 (netrin 1)
- NTN3 (netrin 3)
- NTN4 (netrin 4)
- NTN5 (netrin 5)
- NTNG2 (netrin G2)
- USH2A (usherin)

GO term: tissue development
The process whose specific outcome is the progression of a tissue over time, from its formation to the mature structure.
Identifier: GO:0009888
Synonyms: histogenesis
Parent terms: is a anatomical structure development
Child terms with annotated genes: trabecular meshwork development (2); ectoderm development (3); endoderm development (39); mesoderm development (35); epidermis development (139); biomineral tissue development (31); decidualization (8); mucosa-associated lymphoid tissue development (1); bone marrow development (5); tissue morphogenesis (254); lateral line development (1); epithelium development (516); mesenchyme development (121); muscle tissue development (137); spongiotrophoblast layer development (2); connective tissue development (85); ganglion development (12); cardiac jelly development (3)
